interleukin-12 alpha subunit binding
Canis lupus familiaris, Gene Ontology annotations

Binding to the alpha subunit of interleukin-12.

Identifier: GO:0042164
Synonyms: CLMFp35 binding; IL-12A binding; IL-12p35 binding; NKSFp35 binding
Parent terms: is a interleukin-12 binding
Aspect: molecular function
Evidence codes: IBA biological aspect of ancestor; IEA electronic annotation

Genes annotated directly (1):
- IL12B (interleukin 12B): enables, IBA; IEA
